GO term: neuropeptide signaling pathway
Species: Sus scrofa
Database: Gene Ontology annotations
Description: A G protein-coupled receptor signaling pathway initiated by a neuropeptide binding to its receptor on the surface of a target cell, and ending with the regulation of a downstream cellular process.
Identifier: GO:0007218
Synonyms: neuropeptide signalling pathway
Parent terms: is a G protein-coupled receptor signaling pathway
Child terms with annotated genes: galanin-activated signaling pathway (2)
Aspect: biological process
Evidence codes: IBA biological aspect of ancestor; IEA electronic annotation; ISS sequence or structural similarity

Genes annotated directly (4):
- HCRTR2 (hypocretin receptor 2): involved in, ISS; IBA; IEA
- AGRP (agouti related neuropeptide): involved in, ISS; IBA; IEA
- HCRTR1 (hypocretin receptor 1): involved in, IBA; IEA; ISS
- ADCYAP1 (adenylate cyclase activating polypeptide 1): involved in, IBA; IEA; ISS

Genes annotated directly: involved in, IEA; IBA (7):
PNOC, GRP, NPVF, NMB, PDYN, PENK, OPRM1

Genes annotated directly: involved in, IEA (30):
A0A286ZZS9, BRS3, F1SG22, GLRA1, GLRA2, GNAQ, GPR139, GPR171, GPR37, HCRT, LOC100517462, MC1R, MC2R, MC3R, MC4R, MC5R, MCHR1, NMBR, NMUR1, NPS, NPSR1, NPY4R, PRLHR, PROKR1, PROKR2,
PTH2, QRFPR, RAPGEF2, RELA, SCG5

Genes annotated directly: involved in, IBA (30):
CMKLR2, CRH, CYSLTR1, CYSLTR2, GAL, GALR1, GPR149, GPR19, LTB4R, LTB4R2, MCHR2, NPBWR1, NPBWR2, NPPB, NPY, NPY1R, NPY2R, NPY5R, NTSR2, OPRD1, OPRK1, OPRL1, PPY, PYY, RXFP3,
SSTR1, SSTR3, SSTR5, UCN, UTS2R

Genes annotated directly: involved in, IBA; IEA (9):
- NPPA (natriuretic peptide A)
- NPFFR2 (neuropeptide FF receptor 2)
- QRFP (pyroglutamylated RFamide peptide)
- NTSR1 (neurotensin receptor 1)
- NMUR2 (neuromedin U receptor 2)
- NTS (neurotensin)
- NPFF (neuropeptide FF-amide peptide precursor)
- NPFFR1 (neuropeptide FF receptor 1)
- GPR83 (G protein-coupled receptor 83)

Further genes annotated to more specific terms (2):
- GALR2 (galanin receptor 2)
- GALR3 (galanin receptor 3)
